Organism: Xenopus tropicalis
Source: Alliance of Genome Resources disease annotations
Evidence codes: IEA electronic annotation

Associated genes (1):
- f3 (coagulation factor III (thromboplastin, tissue factor)): marker via orthology, IEA based on F3 (Hsa)

Disease: DIC in newborn
Identifier: DOID:11246
Synonyms: disseminated intravascular coagulation in newborn
Parent terms: is a disseminated intravascular coagulation
